Organism: Homo sapiens
Source: Enrichr library Rare Diseases AutoRIF ARCHS4 Predictions
Set type: genes associated with a disease
Resource: https://amp.pharm.mssm.edu/geneshot/

Genes (200):
MAPKAPK2 SRRT ANKRD52 HDGF HNRNPUL1 SSRP1 SBNO2 SEC61A1 DVL3 RAB35 CNOT1 TMEM63B XAB2 TRAF7 ARFGAP1 LMNB2 EEF2 HNRNPL SDF4 SMARCD2 VARS1 RCC2 CARM1 TAOK2 ACIN1
LONP1 TTYH3 PES1 CPSF7 LRRC59 KDM5C SUPT5H CALR PRKCSH REXO1 ZNF598 IPO7 SENP3 WDR5 CHD4 CHERP PLEKHM2 EIF4H E2F1 GNB2 TRIM28 SYMPK PTPA PKM SUPT6H
SART1 RANGAP1 SMG5 KLF16 RAB5C ARHGEF2 PSMD3 P4HB CCAR2 SMPD4 SETD1A MOGS PTPN23 ISY1-RAB43 RNF40 USP19 MAZ POLR2A PTBP1 CLUH MAPKAP1 ILF3 SPINDOC CLPTM1 DCAF15
TPD52L2 ACTN4 NACC1 GTF3C1 NCAPD2 MYH9 TKT SRCAP DOT1L TPX2 POM121 AP3D1 KHSRP KPNB1 USP5 SMARCD1 PHRF1 PRRC2A CDC42BPB DAZAP1 PLCB3 HUWE1 HNRNPU ATXN2L PPIF
PPP6R1 KIFC1 INTS1 MYO9B FBXL19 DHX37 LMNB1 GALNT2 U2AF2 ERF APH1A ATXN7L3 SURF4 IRAK1 CCDC71 FUS UPF1 HDLBP PRR12 VCP HCFC1 CNOT3 MLEC RAVER1 DLST
PIEZO1 CHMP4B YBX1 SF1 SLC39A7 RPTOR CAD DDB1 EIF3B NECTIN2 WDR1 ATAD3A GANAB TRRAP NUP153 NELFB SZRD1 DNM2 HIRA NUP205 ANAPC2 SND1 BLTP2 INCENP ETF1
SREBF2 SCAF1 BAG6 LARP1 PRPF8 HMGXB3 TCF3 STRN4 GATAD2A GCN1 AP1B1 AKT1S1 UBA1 DHX38 NUCB1 ABCC1 PCNX3 CMTR1 LASP1 ABL1 SEPTIN9 ARHGEF11 NCOR2 SNRNP200 ZC3H7B
MYBBP1A TRIP10 SEC16A TAF15 PRPF19 LAMP1 NOP9 PABPC4 CHPF2 UBTF DDX54 ZDHHC5 RAD23B SBF1 FOXM1 OGFR INPPL1 FLII UBR4 CENPB SLC4A2 EIF4G1 AKT1 SRRM2 PBX2

Gene list: Uterine sarcoma
